receptor antagonist activity
Rattus norvegicus, Gene Ontology annotations

The activity of a gene product that interacts with a receptor to decrease the ability of the receptor agonist to bind and activate the receptor.

Identifier: GO:0048019
Parent terms: is a signaling receptor inhibitor activity
Child terms with annotated genes: interleukin-1 receptor antagonist activity (1); activin receptor antagonist activity (2); chemokine receptor antagonist activity (1)
Aspect: molecular function
Evidence codes: IBA biological aspect of ancestor; IEA electronic annotation; ISO sequence orthology

Genes annotated directly (10):
- Adh7 (alcohol dehydrogenase 7 (class IV), mu or sigma polypeptide): enables, ISO
- Agrp (agouti related neuropeptide): enables, IEA; ISO
- Asip (agouti signaling protein): enables, ISO
- Dkk1 (dickkopf WNT signaling pathway inhibitor 1): enables, ISO
- Dkk2 (dickkopf WNT signaling pathway inhibitor 2): enables, IBA
- Dkk3 (dickkopf WNT signaling pathway inhibitor 3): enables, IBA
- Dkk4 (dickkopf WNT signaling pathway inhibitor 4): enables, IBA
- Lrpap1 (LDL receptor related protein associated protein 1): enables, IEA; IBA; ISO
- Wfikkn1 (WAP, follistatin/kazal, immunoglobulin, kunitz and netrin domain containing 1): enables, IBA; ISO
- Wfikkn2 (WAP, follistatin/kazal, immunoglobulin, kunitz and netrin domain containing 2): enables, IBA; IEA; ISO

Further genes annotated to more specific terms (4):
Fst Ccl5 Il1rn Igsf1
